Phenotype: swim bladder inflation
Species: Danio rerio
Database: ZFIN single-gene phenotypes, by affected structure or process
Description: The expansion of the swim bladder by trapped gases. The swim bladder is used by some fishes to maintain buoyancy and may function in addition as a sound producing organ, a sound receptor, and a respiratory organ.
Identifier: GO:0048798
Synonyms: gas bladder inflation
Parent terms: is a anatomical structure morphogenesis; part of swim bladder maturation
Aspect: biological process

Genes whose perturbation gives this phenotype (72):
- ahctf1 (AT-hook containing transcription factor 1): (arrested) ahctf1<ti262c/ti262c> ZDB-PUB-090406-2
- arnt2 (aryl hydrocarbon receptor nuclear translocator 2): (disrupted) arnt2<hi1715Tg/hi1715Tg> ZDB-PUB-090422-17
- atoh8 (atonal bHLH transcription factor 8): (disrupted) TL + MO3-atoh8 ZDB-PUB-170314-14
- atp6ap2 (ATPase H+ transporting accessory protein 2): (disrupted) atp6ap2<p250/p250> (AB/TU) ZDB-PUB-120404-16
- blockhead: (arrested) blockhead<cm8> ZDB-PUB-040706-5
- cay: (disrupted) cay<p252/p252> (AB/TU) ZDB-PUB-120404-16
- cdc16 (cell division cycle 16 homolog (S. cerevisiae)): (arrested) cdc16<s517/s517> (TL) ZDB-PUB-061227-18
- chm (CHM Rab escort protein): (arrested) chm<ru848/ru848> ZDB-PUB-090106-39; (arrested) chm<ru848/ru848> ZDB-PUB-080924-6
- cox5aa (cytochrome c oxidase subunit 5Aa): (arrested) WT + MO1-cox5aa ZDB-PUB-070907-25
- cox5ab (cytochrome c oxidase subunit 5Ab): (arrested) WT + MO1-cox5ab ZDB-PUB-070907-25
- ctcf (CCCTC-binding factor (zinc finger protein)): (arrested) ctcf<hi870Tg/hi870Tg> ZDB-PUB-070711-15
- ctsd (cathepsin D): (disrupted) WT + MO1-ctsd ZDB-PUB-110713-69
- cygb1 (cytoglobin 1): (disrupted) cygb1<sud20/sud20> (RW) ZDB-PUB-201229-21
- ddx46 (DEAD-box helicase 46): (arrested) ddx46<ha4/+>; ddx46<hi2137Tg/+> ZDB-PUB-120327-7; (arrested) ddx46<ha4/ha4> (AB) ZDB-PUB-120327-7
- dio2 (iodothyronine deiodinase 2): (disrupted) dio2<lv2/lv2> ZDB-PUB-160902-11; (disrupted) dio2<lv1/lv1> ZDB-PUB-160902-11
- disc1 (DISC1 scaffold protein): (disrupted) disc1<fh291/fh291> (AB) ZDB-PUB-110901-1
- eef1g (eukaryotic translation elongation factor 1 gamma): (arrested) eef1g<hi14Tg/hi14Tg> ZDB-PUB-040708-1; (arrested) eef1g<hi14Tg/hi14Tg> ZDB-PUB-991102-1
- elovl1a (ELOVL fatty acid elongase 1a): (disrupted) WT + MO1-elovl1a ZDB-PUB-160415-3; (disrupted) WT + MO2-elovl1a ZDB-PUB-160415-3
- elovl1b (ELOVL fatty acid elongase 1b): (disrupted) WT + MO2-elovl1b ZDB-PUB-160415-3; (disrupted) WT + MO1-elovl1b ZDB-PUB-160415-3
- esr2a (estrogen receptor 2a): (arrested) WT + MO2-esr2a ZDB-PUB-110110-11; (arrested) WT + MO2-esr2a + MO4-tp53 ZDB-PUB-110110-11
- fam32a (family with sequence similarity 32 member A): (arrested) fam32a<hi3885Tg/hi3885Tg> ZDB-PUB-070601-2
- fbxw7 (F-box and WD repeat domain containing 7): (arrested) fbxw7<vu56/vu56> (AB) ZDB-PUB-120507-7
- flt4 (fms related receptor tyrosine kinase 4): (decreased occurrence) flt4<um131/um131> ZDB-PUB-160914-3
- gcm2 (GCM transcription factor 2): (disrupted) gcm2<w40/w40> (AB) ZDB-PUB-140629-4
- gle1 (GLE1 RNA export mediator): (arrested) gle1<hi4161aTg/hi4161aTg> (TL) ZDB-PUB-160228-2
- greb1l (GREB1 like retinoic acid receptor coactivator): (arrested) greb1l<sa1260/sa1260> (TL) ZDB-PUB-120207-1
- hspd1 (heat shock protein family D (Hsp60) member 1): (decreased occurrence) hspd1<la026911Tg/la026911Tg> ZDB-PUB-170926-14
- itgb1b (integrin subunit beta 1b): (decreased occurrence) itgb1b<pc35/pc35> (TU) ZDB-PUB-181220-11
- kdm1a (lysine demethylase 1a): (decreased process quality) kdm1a<it627/it627> (AB) ZDB-PUB-151030-7
- lama5 (laminin subunit alpha 5): (arrested) lama5<m538/m538> (AB) ZDB-PUB-071009-13
- lamb1a (laminin subunit beta 1a): (arrested) lamb1a<m189/m189> ZDB-PUB-080924-6
- mcm3 (minichromosome maintenance complex component 3): (disrupted) mcm3<hi319Tg/hi319Tg> ZDB-PUB-040708-1
- nfe2 (nuclear factor, erythroid 2): (delayed) nfe2<mi4002/mi4002> (AB/TL) ZDB-PUB-161008-6
- nolc1 (nucleolar and coiled-body phosphoprotein 1): (disrupted) WT + MO1-nolc1 + MO2-nolc1 ZDB-PUB-120202-16
- nr0b1 (nuclear receptor subfamily 0, group B, member 1): (arrested) WT + MO1-nr0b1 ZDB-PUB-060724-6
- nr3c1 (nuclear receptor subfamily 3, group C, member 1 (glucocorticoid receptor)): (decreased occurrence) WT + MO2-nr3c1 ZDB-PUB-160709-6
- nrg2a (neuregulin 2a): (decreased occurrence) nrg2a<mn0237Gt/mn0237Gt> ZDB-PUB-170510-5
- paics (phosphoribosylaminoimidazole carboxylase, phosphoribosylaminoimidazole succinocarboxamide synthetase): (disrupted) paics<hi2688Tg/hi2688Tg> ZDB-PUB-040708-1
- pappaa (pregnancy-associated plasma protein A, pappalysin 1a): (decreased process quality) pappaa<p170/p170> ZDB-PUB-150311-3
- parvaa (parvin, alpha a): (disrupted) parvaa<hi1320Tg/hi1320Tg> ZDB-PUB-040708-1
- pbx1a (pre-B-cell leukemia homeobox 1a): (arrested) s854Tg + MO1-pbx1a ZDB-PUB-100202-11
- pbx4 (pre-B-cell leukemia transcription factor 4): (arrested) WT + MO1-pbx4 ZDB-PUB-040109-2
- pdgfra (platelet-derived growth factor receptor, alpha polypeptide): (process quality) pdgfra<smh1300Gt/smh1300Gt> (TU) ZDB-PUB-170209-18
- pho (phoenix): (arrested) pho<hi43Tg/hi43Tg> ZDB-PUB-991102-1
- pknox1.1 (pbx/knotted 1 homeobox 1.1): (arrested) WT + MO1-pknox1.1 ZDB-PUB-040109-2
- prdm5 (PR domain containing 5): (arrested) prdm5<hi61Tg/hi61Tg> ZDB-PUB-991102-1
- prl (prolactin): (decreased occurrence) prl<ihb182/ihb182> ZDB-PUB-160105-3; (decreased occurrence) prl<ihb183/ihb183> ZDB-PUB-160105-3
- prps1a (phosphoribosyl pyrophosphate synthetase 1A): (process quality) prps1a<sd59/sd59> ZDB-PUB-200422-10; (process quality) prps1a<sd60/sd60> ZDB-PUB-200422-10
- pth1a (parathyroid hormone 1a): (disrupted) WT + MO2-pth1a ZDB-PUB-150415-2
- rfc4 (replication factor C (activator 1) 4): (disrupted) rfc4<hi2877aTg/hi2877aTg> ZDB-PUB-040708-1
- rfc5 (replication factor C (activator 1) 5): (disrupted) rfc5<hi1887Tg/hi1887Tg> ZDB-PUB-040708-1
- ric8b (RIC8 guanine nucleotide exchange factor B): (disrupted) ric8b<hi2039aTg/hi2039aTg> ZDB-PUB-040708-1
- rou: (disrupted) rou<p251/p251> (AB/TU) ZDB-PUB-120404-16
- rpl9 (ribosomal protein L9): (disrupted) rpl9<hi1422Tg/hi1422Tg> ZDB-PUB-040708-1
- rplp1 (ribosomal protein lateral stalk subunit P1): (disrupted) rplp1<hi1444Tg/hi1444Tg> ZDB-PUB-040708-1
- rprd1b (regulation of nuclear pre-mRNA domain containing 1B): (disrupted) rprd1b<hi3400Tg/hi3400Tg> ZDB-PUB-040708-1
- ruz: (disrupted) ruz<tk258/tk258> (TL) ZDB-PUB-070813-8
- sass6 (SAS-6 centriolar assembly protein): (disrupted) sass6<p37mfa/+> (AB/TU) ZDB-PUB-071029-7
- scn1lab (sodium channel, voltage-gated, type I like, alpha b): (decreased occurrence) scn1lab<uio202/uio202> (AB) ZDB-PUB-200226-7
- sic: (arrested) sic<ty71/ty71> ZDB-PUB-970210-11; (arrested) sic<tm123b/tm123b> ZDB-PUB-970210-11
- slc1a2b (solute carrier family 1 member 2b): (arrested) slc1a2b<tk57/tk57> ZDB-PUB-111122-26
- spint1a (serine peptidase inhibitor, Kunitz type 1 a): (disrupted) spint1a<hi2217Tg/hi2217Tg> ZDB-PUB-040708-1
- sptan1 (spectrin alpha, non-erythrocytic 1): (disrupted) sptan1<st60/st60> ZDB-PUB-070303-44
- surf1 (SURF1 cytochrome c oxidase assembly factor): (arrested) WT + MO1-surf1 ZDB-PUB-070907-25
- tbx2a (T-box transcription factor 2a): (decreased process quality) WT + MO5-tbx2a ZDB-PUB-131119-6; (decreased process quality) WT + MO4-tbx2a ZDB-PUB-131119-6; (decreased process quality) WT + MO3-tbx2a ZDB-PUB-131119-6
- terf2 (telomeric repeat binding factor 2): (disrupted) terfa<hi1182Tg/hi1182Tg> ZDB-PUB-040708-1
- tfec (transcription factor EC): (decreased occurrence) tfec<ug103/ug103> ZDB-PUB-160713-4
- tyms (thymidylate synthetase): (disrupted) tyms<hi3510Tg/hi3510Tg> ZDB-PUB-040708-1
- uhrf1 (ubiquitin-like with PHD and ring finger domains 1): (disrupted) uhrf1<hi272Tg/hi272Tg> ZDB-PUB-070210-27
- uqcc6 (ubiquinol-cytochrome c reductase complex assembly factor 6): (delayed) uqcc6<sdm1/sdm1> ZDB-PUB-200403-39
- vegfc (vascular endothelial growth factor c): (decreased occurrence) vegfc<um18/um18> ZDB-PUB-160914-3
- wdr36 (WD repeat domain 36): (arrested) wdr36<hi3630aTg/hi3630aTg> ZDB-PUB-080515-6
